# WNK1

Organism: Homo sapiens
Source: miEAA, NPInter mature

microRNAs (156):
hsa-miR-196b-3p, hsa-miR-183-3p, hsa-miR-548e-3p, hsa-miR-136-3p, hsa-miR-520g-3p, hsa-miR-374c-5p, hsa-miR-186-3p, hsa-miR-130b-3p, hsa-miR-296-3p, hsa-miR-181b-3p, hsa-miR-27a-3p, hsa-miR-1912-3p, hsa-miR-200b-3p, hsa-miR-539-5p, hsa-miR-4676-3p, hsa-miR-301a-3p, hsa-miR-518d-3p, hsa-miR-381-3p, hsa-miR-452-3p, hsa-miR-3148, hsa-miR-595, hsa-miR-4295, hsa-miR-934, hsa-miR-4282, hsa-miR-155-3p,
hsa-miR-532-3p, hsa-miR-1283, hsa-miR-192-3p, hsa-miR-143-3p, hsa-miR-106b-3p, hsa-miR-3125, hsa-miR-548o-3p, hsa-miR-138-2-3p, hsa-miR-22-3p, hsa-miR-30a-3p, hsa-miR-27b-3p, hsa-miR-130a-3p, hsa-miR-149-3p, hsa-miR-23b-3p, hsa-miR-655-3p, hsa-miR-30d-3p, hsa-miR-548f-3p, hsa-miR-502-5p, hsa-miR-212-5p, hsa-miR-1226-3p, hsa-miR-181b-5p, hsa-miR-132-3p, hsa-miR-3145-3p, hsa-miR-16-1-3p, hsa-miR-543,
hsa-miR-1323, hsa-miR-491-3p, hsa-miR-378a-5p, hsa-miR-550a-5p, hsa-miR-93-3p, hsa-miR-302a-3p, hsa-miR-891b, hsa-miR-4251, hsa-miR-125b-5p, hsa-miR-2278, hsa-miR-520h, hsa-miR-668-3p, hsa-miR-19a-3p, hsa-miR-128-3p, hsa-miR-31-5p, hsa-miR-892c-3p, hsa-miR-2116-3p, hsa-miR-548u, hsa-miR-218-1-3p, hsa-miR-448, hsa-miR-526b-3p, hsa-miR-302f, hsa-miR-215-5p, hsa-miR-518c-3p, hsa-miR-181a-3p,
hsa-miR-26b-3p, hsa-miR-302b-3p, hsa-miR-520d-3p, hsa-miR-378c, hsa-miR-1184, hsa-miR-324-3p, hsa-miR-31-3p, hsa-miR-1279, hsa-miR-20a-3p, hsa-miR-580-3p, hsa-miR-519d-3p, hsa-miR-6884-5p, hsa-miR-135b-5p, hsa-miR-518f-3p, hsa-miR-200a-3p, hsa-miR-101-3p, hsa-miR-548a-3p, hsa-miR-320c, hsa-miR-877-3p, hsa-miR-320a-3p, hsa-miR-6088, hsa-miR-4262, hsa-miR-606, hsa-miR-181c-3p, hsa-miR-369-3p,
hsa-miR-4500, hsa-miR-301b-3p, hsa-miR-582-3p, hsa-miR-524-3p, hsa-miR-561-3p, hsa-miR-330-3p, hsa-miR-501-3p, hsa-miR-875-3p, hsa-miR-590-3p, hsa-miR-1913, hsa-miR-30e-3p, hsa-miR-181d-5p, hsa-miR-150-3p, hsa-miR-652-3p, hsa-miR-3167, hsa-miR-576-3p, hsa-miR-454-3p, hsa-miR-5688, hsa-miR-630, hsa-miR-744-3p, hsa-miR-889-3p, hsa-miR-193b-3p, hsa-miR-335-3p, hsa-miR-3128, hsa-miR-331-3p,
hsa-miR-548m, hsa-miR-548t-5p, hsa-miR-1284, hsa-miR-424-3p, hsa-miR-320b, hsa-miR-23c, hsa-miR-23a-3p, hsa-miR-320d, hsa-miR-367-3p, hsa-miR-1252-5p, hsa-miR-300, hsa-miR-326, hsa-miR-3681-3p, hsa-miR-615-3p, hsa-miR-3666, hsa-miR-4458, hsa-miR-20b-3p, hsa-miR-17-3p, hsa-miR-545-3p, hsa-miR-4770, hsa-miR-337-3p, hsa-miR-32-3p, hsa-miR-103a-2-5p, hsa-miR-106a-3p, hsa-miR-518a-3p,
hsa-miR-6835-3p, hsa-miR-384, hsa-miR-19b-1-5p, hsa-miR-495-3p, hsa-miR-216a-3p, hsa-miR-518b
